GO term: omega-6 fatty acid desaturase activity
Species: Sus scrofa
Database: Gene Ontology annotations
Description: Catalysis of the introduction of an omega-6 double bond into the fatty acid hydrocarbon chain.
Identifier: GO:0045485
Parent terms: is a oxidoreductase activity, acting on paired donors, with incorporation or reduction of molecular oxygen
Aspect: molecular function
Evidence codes: IEA electronic annotation

Genes annotated directly (1):
- FADS1 (fatty acid desaturase 1): enables, IEA
